Gene list: pex
Species: Homo sapiens
Database: Harmonizome dataset GeneRIF Biological Term Annotations
Set type: biological term
Association: gene-biological term associations from literature-supported statements describing functions of genes
Measurement: association by literature curation

Genes (15):
- C3AR1 (complement C3a receptor 1)
- CLU (clusterin)
- LOXL1 (lysyl oxidase like 1)
- PEX2 (peroxisomal biogenesis factor 2)
- SELE (selectin E)
- PEX1 (peroxisomal biogenesis factor 1)
- MMP9 (matrix metallopeptidase 9)
- SELP (selectin P)
- PEX11B (peroxisomal biogenesis factor 11 beta)
- VWF (von Willebrand factor)
- OCTN3 (organic cation transporter 3)
- CNTNAP2 (contactin associated protein 2)
- APOE (apolipoprotein E)
- LTBP2 (latent transforming growth factor beta binding protein 2)
- ELN (elastin)
